# positive regulation of myoblast differentiation (GO:0045663)

Organism: Rattus norvegicus
Source: miEAA, GO Annotations indirect mature

microRNAs (3):
rno-miR-350, rno-miR-141-3p, rno-miR-24-3p
